Organism: Homo sapiens
Source: Enrichr library Elsevier Pathway Collection
Set type: genes taking part in a curated pathway
Resource: http://www.transgene.ru/disease-pathways/

Genes (18):
- DNMT1 (DNA methyltransferase 1)
- DOT1L (DOT1 like histone lysine methyltransferase)
- EZH2 (enhancer of zeste 2 polycomb repressive complex 2 subunit)
- KMT2A (lysine methyltransferase 2A)
- KMT2C (lysine methyltransferase 2C)
- KMT2D (lysine methyltransferase 2D)
- MECOM (MDS1 and EVI1 complex locus)
- NSD1 (nuclear receptor binding SET domain protein 1)
- NSD2 (nuclear receptor binding SET domain protein 2)
- NSD3 (nuclear receptor binding SET domain protein 3)
- PRDM1 (PR/SET domain 1)
- PRDM12 (PR/SET domain 12)
- PRDM16 (PR/SET domain 16)
- PRDM2 (PR/SET domain 2)
- PRMT1 (protein arginine methyltransferase 1)
- SMYD3 (SET and MYND domain containing 3)
- SUV39H1 (SUV39H1 histone lysine methyltransferase)
- SUZ12 (SUZ12 polycomb repressive complex 2 subunit)

Gene set: Methylases in Histone Methylation Cancer
